# dopamine neurotransmitter receptor activity, coupled via Gi/Go (GO:0001591)

Organism: Homo sapiens
Source: miEAA, GO Annotations indirect mature

microRNAs (3):
- hsa-miR-124-3p
- hsa-miR-26b-5p
- hsa-miR-9-5p
